# Fatty acid elongation

Organism: Danio rerio
Source: FishEnrichr library KEGG 2019
Set type: genes taking part in a curated pathway

Genes (33):
acaa2, acot20, acot21, acot7, echs1, elovl1b, elovl2, elovl4a, elovl4b, elovl5, elovl6, elovl7a, elovl7b, elovl8b, hacd1, hacd2, hacd3, hacd4, hadh, hadhaa, hadhab, hadhb, hsd17b12a, hsd17b12b, mecr,
ppt1, ppt2a.2, ppt2a.4, ppt2b, tecra, tecrb, tecrl2a, them4
